Gene list: Amine oxidase
Species: Homo sapiens
Database: Harmonizome dataset InterPro Predicted Protein Domain Annotations
Link: https://www.ebi.ac.uk/interpro/entry/IPR002937
Set type: protein domain
Association: protein-protein domain associations by sequence similarity to domain signatures
Measurement: association by computational motif search

Genes (9):
- IL4I1 (interleukin 4 induced 1)
- KDM1A (lysine demethylase 1A)
- KDM1B (lysine demethylase 1B)
- MAOA (monoamine oxidase A)
- MAOB (monoamine oxidase B)
- PAOX (polyamine oxidase)
- PPOX (protoporphyrinogen oxidase)
- RNLS (renalase, FAD dependent amine oxidase)
- SMOX (spermine oxidase)
